Relations of Homo sapiens HORMAD2-AS1 in curated interaction databases, through Pathway Commons

HORMAD2-AS1 interacts with TRIM25 (BioGRID) [PMID 29117863].